GO term: homologous chromosome segregation
Species: Aspergillus nidulans FGSC A4
Database: Gene Ontology annotations
Description: The cell cycle process in which replicated homologous chromosomes are organized and then physically separated and apportioned to two sets during the first division of the meiotic cell cycle. Each replicated chromosome, composed of two sister chromatids, aligns at the cell equator, paired with its homologous partner; this pairing off, referred to as synapsis, permits genetic recombination. One homolog (both sister chromatids) of each morphologic type goes into each of the resulting chromosome sets.
Identifier: GO:0045143
Synonyms: meiosis I, chromosome segregation
Parent terms: is a meiotic chromosome segregation; part of meiosis I
Child terms with annotated genes: homologous chromosome pairing at meiosis (4); meiotic metaphase I homologous chromosome alignment (2); chromosome localization to nuclear envelope involved in homologous chromosome segregation (1); meiotic centromeric cohesion protection in anaphase I (1)
Aspect: biological process
Evidence codes: IEA electronic annotation

Genes annotated directly (2):
- ANIA_01545 (protein phosphatase 2A regulatory subunit CDC55): involved in, IEA
- ANIA_05815 (aurora family serine/threonine-protein kinase): involved in, IEA

Further genes annotated to more specific terms (7):
ANIA_00162, ANIA_03446, ANIA_03450, ANIA_03451, ANIA_03619, ANIA_04085, ANIA_05516
